Organism: Mus musculus
Source: CellMarker 2.0
Tissue: Mammary gland
Condition: normal

Marker genes (8):
- CK14: experiment (PMID 23251482)
- Krt14 (keratin 14): single-cell sequencing (PMID 29225342)
- Cd44 (CD44 antigen): experiment (PMID 23251482)
- Krt4 (keratin 4): single-cell sequencing (PMID 29225342)
- Etv5 (ets variant 5): single-cell sequencing (PMID 29225342)
- Acta2 (actin alpha 2, smooth muscle, aorta): single-cell sequencing (PMID 29225342)
- Pdpn (podoplanin): single-cell sequencing (PMID 29225342)
- Krt5 (keratin 5): reported as CK5; experiment (PMID 23251482)

Cell type: Basal cell, Mammary gland
Cell Ontology: CL:0000646
Papers: Atbf1 regulates pubertal mammary gland development likely by inhibiting the pro-proliferative function of estrogen-ER signaling. PloS one 2012 (PMID 23251482) | Differentiation dynamics of mammary epithelial cells revealed by single-cell RNA sequencing. Nature communications 2017 (PMID 29225342)
